Organism: Caenorhabditis elegans
Source: WormEnrichr library GO Biological Process AutoRIF Predicted zscore
Set type: genes predicted for the term from their co-expression with genes already linked to it

Genes (200):
unc-53, syd-9, tag-278, F47G4.4, daf-19, set-19, ncam-1, F10G8.8, C02B10.3, F07A5.4, exc-7, chts-1, F11D5.1, rgs-6, stn-1, dpy-21, max-1, cst-1, F20C5.6, nrx-1, let-526, klc-2, jac-1, C16H3.3, unc-30,
rig-1, cpna-5, jmjd-3.1, atf-6, ags-3, agr-1, miz-1, unc-70, sup-37, cdh-9, ttbk-7, Y73F8A.5, bug-1, syd-1, kal-1, pha-4, C35E7.4, asd-2, acy-1, frm-3, cla-1, F26F12.3, gogo-1, unc-115, attf-4,
somi-1, tsp-17, F10E7.9, twf-2, unc-5, sdn-1, R03H10.2, che-12, unc-119, C17H11.6, eri-12, unc-1, F57A8.1, arrd-4, dep-1, F54E4.3, magi-1, lntl-1, sol-1, unc-2, pros-1, dma-1, fmil-1, F38B6.6, F25F8.1,
unc-10, ttx-1, madd-4, egl-30, nsy-4, syd-2, C11E4.6, pag-3, che-3, F52G3.1, B0198.3, ptp-3, K09F5.6, sup-12, T14B1.1, Y67D8C.9, dyf-1, grk-1, unc-6, ddr-2, rpm-1, Y64G10A.7, cwn-2, zfh-2, rsf-1,
jnk-1, ptp-1, flcn-1, ZK287.1, aex-3, lrch-1, shn-1, hst-3.2, F46H5.4, C05E11.3, unc-80, dsh-1, ceh-48, atgp-1, rgs-1, sem-4, syg-2, zag-1, rhgf-1, syg-1, lgl-1, nlr-1, ttyh-1, apl-1, magu-2,
zfp-1, hlb-1, slo-1, F14B4.1, anoh-2, sad-1, C29H12.6, ptrg-1, cwn-1, cest-19, unc-41, T28D6.4, grdn-1, W03G11.4, mab-20, apa-2, ceh-20, dlg-1, H11E01.3, ptr-5, rrc-1, clc-6, madd-2, wrk-1, osm-5,
unc-18, sax-3, eva-1, K05F1.6, unc-44, plx-2, ftt-2, nab-1, ast-1, din-1, unc-79, F53B3.5, jip-1, lad-2, cmk-1, unc-14, lim-4, ZK265.7, unc-3, inx-1, unc-73, unc-83, del-2, ebax-1, lin-59,
C56G2.4, che-2, tbx-2, ctbp-1, spc-1, mig-10, fmi-1, igcm-2, vab-3, unc-36, toca-1, unc-86, efn-2, bam-2, mig-15, lin-17, W06H8.6, ldb-1, ceh-6, F28E10.1, F33G12.6, cls-3, ncx-3, mec-8, mapk-15

Gene set: regulation of motor neuron migration (GO:1905483)
